Organism: Danio rerio
Source: Alliance of Genome Resources disease annotations
Evidence codes: IEA electronic annotation

Associated genes (1):
- smoc2 (SPARC related modular calcium binding 2): implicated via orthology, IEA based on SMOC2 (Hsa)

Disease: dentin dysplasia type IA
A dentin dysplasia characterized by oligodontia, microdontia with very globular and malformed teeth and incisal notches, taurodontism of the molar teeth, and short roots that has material basis in homozygous mutation in the SMOC2 gene on chromosome 6q27.
Identifier: DOID:0070704
Synonyms: atypical dentin dysplasia due to SMOC2 deficiency; DENTIN DYSPLASIA, SHIELDS TYPE I; dentin dysplasia type 1; dentin dysplasia type I; DENTIN DYSPLASIA, TYPE IA; dentin dysplasia type I, with extreme microdontia and misshapen teeth
Parent terms: is a autosomal recessive disease; is a dentin dysplasia
